Metabolic Brain Diseases
Rattus norvegicus, Rat Genome Database disease ontology annotations

Acquired or inborn metabolic diseases that produce brain dysfunction or damage. These include primary (i.e., disorders intrinsic to the brain) and secondary (i.e., extracranial) metabolic conditions that adversely affect cerebral function.

Identifier: DOID:9005627
Synonyms: Acquired Metabolic Diseases, Brain; Acquired Metabolic Encephalopathies; Acquired Metabolic Encephalopathy; Brain Disorders, Metabolic, Acquired; Brain Metabolic Disorder; Brain Metabolic Disorders
Parent terms: is a disease of metabolism; is a brain disease
Child terms with annotated genes: TANGO2-related metabolic encephalopathy and arrythmias (2); glutaric acidemia I (2); pyridoxamine 5'-phosphate oxidase deficiency (1); hepatic encephalopathy (35); Reye syndrome (2); kernicterus (1); Wernicke encephalopathy (3); central pontine myelinolysis (2); mitochondrial encephalomyopathy (42); Thiamine Metabolism Dysfunction Syndrome 5 (Episodic Encephalopathy Type) (1); Metabolic Brain Diseases, Inborn (383); INFLAMMATORY BOWEL DISEASE, IMMUNODEFICIENCY, AND ENCEPHALOPATHY (1)
Further genes annotated only to more specific terms: 437
Evidence codes: IEP expression pattern; ISO sequence orthology

Genes annotated directly (5):
- Acat1 (acetyl-CoA acetyltransferase 1): ISO from ClinVar PMID:25741868
- Bckdhb (branched chain keto acid dehydrogenase E1 subunit beta): ISO from ClinVar PMID:25741868
- Cpt2 (carnitine palmitoyltransferase 2): ISO from CTD PMID:21816645
- Aldh5a1 (aldehyde dehydrogenase 5 family, member A1): ISO from CTD PMID:17438226
- Fas (Fas cell surface death receptor): IEP PMID:15777748
